Organism: Sus scrofa
Source: Gene Ontology annotations
Aspect: biological process
Evidence codes: IEA electronic annotation

Genes annotated directly: involved in, IEA (4):
- BCKDHA (branched chain keto acid dehydrogenase E1 subunit alpha)
- BCKDHB (branched chain keto acid dehydrogenase E1 subunit beta)
- DBT (dihydrolipoamide branched chain transacylase E2)
- DLD (dihydrolipoamide dehydrogenase)

GO term: branched-chain alpha-keto acid decarboxylation to branched-chain acyl-CoA
The chemical reactions and pathways resulting in the formation of a branched-chain acyl-CoA by the oxidative decarboxylation of a branched-chain alpha-keto acid derived from L-leucine, L-isoleucine or L-valine. This pathway comprises a series of three reactions carried out by a multisubunit complex called the 'branched-chain alpha-keto acid dehydrogenase complex', even though branched-chain alpha-keto acid dehydrogenase activity describes only one of those reactions. The combination of the three reactions can be summarized as: 3-methyl-2-oxobutanoate + coenzyme A + NAD+ -> branched-chain acyl-CoA + CO2 + NADH. Specific substrates include 3-methyl-2-oxobutanoate (a transamination product of L-valine), (S)-3-methyl-2-oxopentanoate (a transamination product of L-isoleucine) and 4-methyl-2-oxopentanoate (a transamination product of L-leucine), which generate the products 2-methylpropanoyl-CoA, 2-methylbutanoyl-CoA and 3-methylbutanoyl-CoA, respectively.
Identifier: GO:0120552
Synonyms: branched-chain 2-oxo acid dehydrogenase system; branched-chain alpha-keto acid dehydrogenase system
Parent terms: is a carboxylic acid metabolic process; is a fatty-acyl-CoA metabolic process; part of branched-chain amino acid catabolic process
